Organism: Homo sapiens
Source: GenCC gene-disease validity submissions

Genes (1):
- ATP13A2 (ATPase cation transporting 13A2): supportive (autosomal recessive, Orphanet) PMID:22388936

Disease: parkinsonism due to ATP13A2 deficiency
Identifier: MONDO:0017809
